# 15q13.3 microdeletion syndrome

Organism: Homo sapiens
Source: Orphanet rare diseases and associated genes

A rare chromosomal anomaly characterized by a high risk for the occurrence of a wide range of neurodevelopmental anomalies including global developmental delay (DD), intellectual disability (ID), and behavioral issues of varying severity. 15q13.3 microdeletion does not lead to a clinically specific phenotype.

Associated genes (1):
- CHRNA7 (cholinergic receptor nicotinic alpha 7 subunit): role in the phenotype, PMID:22775350

Identifier: ORPHA:199318
Parent terms: is a Partial deletion of the long arm of chromosome 15 syndrome; is a Multiple congenital anomalies/dysmorphic syndrome-intellectual disability; is a Chromosomal anomaly with epilepsy as a major feature; is a Genetic multiple congenital anomalies/dysmorphic syndrome-intellectual disability; is a Rare neurologic disease with psychiatric involvement
